Compound: TCMDC-123868
Species: Homo sapiens
Database: DGIdb

Targets (6):
- BAZ2B (bromodomain adjacent to zinc finger domain 2B): DTC
- EHMT2 (euchromatic histone lysine methyltransferase 2): DTC
- GMNN (geminin DNA replication inhibitor): DTC
- HSP90AA1 (heat shock protein 90 alpha family class A member 1): DTC
- HTT (huntingtin): DTC
- IDH1 (isocitrate dehydrogenase (NADP(+)) 1): DTC
